DERMOLASTIN
Homo sapiens, DGIdb

Targets (6):
- CTSG (cathepsin G): TdgClinicalTrial
- PRSS2 (serine protease 2): TdgClinicalTrial
- F2 (coagulation factor II, thrombin): TdgClinicalTrial
- ELANE (elastase, neutrophil expressed): TdgClinicalTrial
- PRSS1 (serine protease 1): TdgClinicalTrial
- PRSS3 (serine protease 3): TdgClinicalTrial
